# LINC02123

Organism: Homo sapiens
Source: Enrichr library lncHUB lncRNA Co-Expression
Set type: genes whose expression correlates most with the named gene across public RNA-seq samples
Resource: https://amp.pharm.mssm.edu/lnchub/

Genes (100):
ADCY2 ADCY8 ADCYAP1R1 AHCYL1 ALDOC AMER2 APBA2 APC APC2 ASPNAT ASTN1 ATP1A2 ATP1B2 B3GAT2 BAALC CACNG7 CADM2 CADM4 CCDC163 CDH20 CERS1 CTNNA2 CTNND2 DAAM2 DBX2
DCLK2 DIPK1C DTNA ELAVL3 ENHO FAM107A FAM181B FEZ1 FMN2 GDF1 GFAP GNAO1 GPM6A GPM6B GPR37L1 GPRC5B GRIK4 HEPACAM HEPN1 IL17D IQCK JAM2 KCNJ10 KIF1B KLHL32
LIX1 LSAMP LUZP2 MAPK4 MIR9-1HG MLC1 MRO MTSS2 NACC2 NCAN NDRG2 NIM1K NTRK2 NTSR2 OGFRL1 PAQR6 PAX6 PCYT1B PEA15 PHACTR3 PHYHIPL PLEKHB1 POU3F4 PPP2R2B PSD2
PURG QKI RAB41 RFTN2 RFX4 RGMA RND2 SALL2 SFXN5 SLC1A2 SLC1A3 SLC25A53 SLC6A1 SLC6A11 SLCO1C1 SMIM45 SMOX SNN SYT11 THRA TMOD2 TSC22D4 TSPAN7 TTYH1 WASF3
